Disease: brachydactyly type E1
Species: Homo sapiens
Database: Rat Genome Database disease ontology annotations
Description: A brachydactyly characterized by shortening of the fingers, mainly in the metacarpals and metatarsals, that has material basis in heterozygous mutation in the HOXD13 gene on chromosome 2q31.
Identifier: DOID:0110972
Synonyms: BDE1; BRACHYDACTYLY SYNDROME TYPE E
Parent terms: is a genetic disease; is a Congenital Foot Deformities; is a Congenital Hand Deformities; is a Brachydactyly, Type E
Evidence codes: IAGP association of genotype and phenotype

Genes annotated directly (2):
- HOXD13 (homeobox D13): IAGP from OMIM; IAGP from ClinVar PMID:22233338; IAGP from ClinVar PMID:25741868
- PTH1R (parathyroid hormone 1 receptor): IAGP from ClinVar PMID:25741868
